protein kinase C binding
Dictyostelium discoideum, Gene Ontology annotations

Binding to protein kinase C.

Identifier: GO:0005080
Synonyms: PKC alpha binding; PKC binding; PKC delta binding; PKC eta binding
Parent terms: is a protein kinase binding
Aspect: molecular function
Evidence codes: IBA biological aspect of ancestor

Genes annotated directly (3):
- DDB_G0285529 (hypothetical protein): enables, IBA
- DDB_G0285531 (hypothetical protein): enables, IBA
- gpbB (hypothetical protein): enables, IBA
